# Muir-Torre syndrome

Organism: Homo sapiens
Source: Enrichr library Rare Diseases GeneRIF Gene Lists
Set type: genes associated with a disease
Resource: https://www.ncbi.nlm.nih.gov/gene/about-generif

Genes (12):
BRAF, CDKN2A, EGFR, KRAS, MLH1, MSH2, MSH6, MUC1, MUTYH, NRAS, PIK3CA, TP53
